PMC4992865-srep31603-s5.xls-CD8 15a-RELA RELA
Homo sapiens, Enrichr library Rummagene transcription factors

Study: PMC4992865
Set type: gene sets mined from supplementary tables of open-access papers
Resource: https://rummagene.com/

Genes (167):
AMH, ANKRD52, ARHGEF11, BRCA1, CASP8, CASP9, CAV1, CCL18, CCL3, CCL3L1, CCL3L3, CCND3, CDC25C, CDC42, CDCA8, CDK1, CDK2, CDKN1A, CDKN3, CEBPB, CHD3, CKS2, COPS5, COX5B, CREBBP,
CSNK2A2, CTNNB1, DAPK2, DDIT3, DOP1A, EFEMP2, EGFR, ELOA, EP300, ERBB2, ERCC2, ERCC6, ERCC8, ESR1, ETS1, FOXO1, FOXO3, FOXO4, GADD45B, GAPDH, GATA1, GDNF, GORASP2, GSK3B, GZMB,
GZMH, H2AX, HMGB1, HMGB2, HNF4A, HOXA1, HSP90AA1, HSP90AA4P, HSPA1A, HTT, IKBKE, IL6ST, INCENP, INSR, JUN, JUND, KAT2B, KAT7, KCNA4, KDM5A, KIF1B, KLF13, KLF7, KPNB1, LAG3,
LARS2, LUC7L2, MAD2L1, MAFB, MAPK1, MAPK14, MAPK3, MAPT, MDC1, MGA, MYOD1, MZB1, NBN, NFKB1, NME1, NOD1, NR2C2, NR3C1, NUP153, PARP1, PBK, PIK3R1, PIN1, PLK1, PPARA,
PPP2R1B, PTK2, PTPN5, PXN, RB1, RELA, REV3L, RGS16, RIPK2, RNF11, RPS10, RPS23, RSRC1, RUNX2, RYBP, S100A6, S100A8, S100A9, S100B, SAT1, SERPINA3, SET, SETSIP, SGTA, SKIC3,
SKIL, SLC25A5, SMAD3, SMAD4, SMAD7, SMAD9, SMURF1, SOCS4, SPACDR, SPP1, SRRM2, ST8SIA1, STAT1, STAT3, STAT5B, STUB1, TANC1, TBP, TCF3, TNFRSF1B, TOB1, TOP2A, TP53, TP73, TRAPPC6A,
TRIM37, TUBA1B, UBE2D1, UBE2I, UBE3A, UBR5, ULK2, UQCRQ, USP9X, VAV1, VIM, WEE1, XRCC5, XRCC6, YWHAB, ZBTB11, ZDHHC20
